TOMT (Homo sapiens): relations recorded in curated interaction databases

TOMT interacts with ELAVL1 (BioGRID) [PMID 19322201]; HNRNPH1 (BioGRID) [PMID 26760575].